Organism: Mus musculus
Source: CellMarker 2.0
Tissue: Artery
Condition: Aortic Aneurysm

Marker genes (5):
- Myl7 (myosin, light polypeptide 7, regulatory): experiment (PMID 32698686)
- Msln (mesothelin): experiment (PMID 32698686)
- Igfbp6 (insulin-like growth factor binding protein 6): experiment (PMID 32698686)
- Igfbp5 (insulin-like growth factor binding protein 5): experiment (PMID 32698686)
- Upk3b (uroplakin 3B): experiment (PMID 32698686)

Cell type: Pericardial cell, Artery, Aortic Aneurysm
Cell Ontology: CL:0000474
Papers: Single-Cell Transcriptomic Profiling of Vascular Smooth Muscle Cell Phenotype Modulation in Marfan Syndrome Aortic Aneurysm. Arteriosclerosis, thrombosis, and vascular biology 2020 (PMID 32698686)
